# muscle cell of metathoracic ventral longitudinal muscle 3

Organism: Drosophila melanogaster
Source: Alliance of Genome Resources curated wild-type expression

Any muscle cell (FBbt:00005074) that is part of some metathoracic ventral longitudinal muscle 3 (FBbt:00058417).

Genes expressed here (1):
- Ptx1 (Ptx1): (embryonic stage 16, in situ reporter) PMID:9431811

Identifier: FBbt:00000586
Synonyms: T3 VL3 cell
Parent terms: is a metathoracic ventral longitudinal muscle cell; is a muscle cell of ventral longitudinal muscle 3; part of metathoracic ventral longitudinal muscle 3
